GO term: regulation of centrosome cycle
Species: Gallus gallus
Database: Gene Ontology annotations
Description: Any process that modulates the frequency, rate or extent of the centrosome cycle, the processes of centrosome duplication and separation.
Identifier: GO:0046605
Parent terms: is a regulation of cell cycle process; is a regulation of microtubule-based process; is a regulation of cellular component organization
Regulates: regulates centrosome cycle
Child terms with annotated genes: regulation of centrosome duplication (37); negative regulation of centrosome cycle (9)
Aspect: biological process
Evidence codes: IBA biological aspect of ancestor

Genes annotated directly (1):
- SAXO6 (stabilizer of axonemal microtubules 6): involved in, IBA

Further genes annotated to more specific terms (36):
ALMS1, CCDC84, CCNF, CDK5RAP2, CENPJ, CEP120, CEP131, CEP295, CEP76, CHMP1B, CHMP2A, CHMP2B, CHMP3, CHMP4C, CHMP5, CHORDC1, FBXW5, GEN1, KAT2A, KAT2B, NAT10, NPM1, NUP62CL, PKHD1, PLK2,
POC1B, RBM14, ROCK2, SASS6, SIRT1, SPICE1, STIL, TMEM67, TRIM37, VPS4B, XRCC3
